GO term: 3'-UTR-mediated mRNA stabilization
Species: Danio rerio
Database: Gene Ontology annotations
Description: An mRNA stabilization process in which one or more RNA-binding proteins associate with the 3'-untranslated region (UTR) of an mRNA.
Identifier: GO:0070935
Synonyms: 3'-untranslated region-mediated mRNA stabilization
Parent terms: is a mRNA stabilization
Aspect: biological process
Evidence codes: IBA biological aspect of ancestor; IDA direct assay; IGI genetic interaction

Genes annotated directly (2):
- qkia (QKI, KH domain containing, RNA binding a): acts upstream of or within, IGI with ZFIN:ZDB-GENO-980202-1526, ZFIN:ZDB-MRPHLNO-110511-1 PMID:21447554
- dazl (deleted in azoospermia like): acts upstream of or within, IDA PMID:19838299 | involved in, IBA

Genes annotated directly: involved in, IBA (4):
elavl1a, elavl1b, elavl4, hnrnpa0a
